TTF1 (Homo sapiens): relations recorded in MSigDB transcription factor motif sets

TTF1 has its expression controlled by ELK1; GABPA; GABPB2.